GO term: structural constituent of egg coat
Species: Bos taurus
Database: Gene Ontology annotations
Description: The action of a molecule that contributes to the structural integrity of an egg coat. An egg coat is a specialized extracellular matrix that surrounds the ovum of animals. The egg coat provides structural support and can play an essential role in oogenesis, fertilization and early development.
Identifier: GO:0035804
Parent terms: is a extracellular matrix structural constituent
Aspect: molecular function
Evidence codes: IBA biological aspect of ancestor; IEA electronic annotation; ISS sequence or structural similarity

Genes annotated directly (3):
- ZP3 (zona pellucida glycoprotein 3): enables, IEA; ISS; IBA
- ZP4 (zona pellucida glycoprotein 4): enables, ISS; IBA
- ZP2 (zona pellucida glycoprotein 2): enables, IEA; ISS; IBA
